tRNA expression decreased
Caenorhabditis elegans, WormBase phenotype annotations

Animals exhibit reduced levels of transfer RNA compared to control.

Identifier: WBPhenotype:0002353
Parent terms: is a gene expression level reduced

Genes whose perturbation gives this phenotype (2):
- tbp-1 (TATA-box-binding protein): (RNAi) WBPaper00046188
- brf-1 (B-related factor 1): (RNAi) WBPaper00046188
